Gene list: SALL1
Species: Homo sapiens
Database: Harmonizome dataset Pathway Commons Protein-Protein Interactions
Description: spalt-like transcription factor 1. The protein encoded by this gene is a zinc finger transcriptional repressor and may be part of the NuRD histone deacetylase complex (HDAC). Defects in this gene are a cause of Townes-Brocks syndrome (TBS) as well as bronchio-oto-renal syndrome (BOR). Two transcript variants encoding different isoforms have been found for this gene. [provided by RefSeq, Jul 2008] (NCBI Entrez Gene Database, 6299)
Link: http://www.ncbi.nlm.nih.gov/gene/6299
Set type: interacting protein
Association: protein-protein associations from low-throughput or high-throughput protein-protein interaction data
Measurement: association by data aggregation

Genes (9):
SUMO1, SOX2, CTNNB1, HDAC1, TERF1, UBE2I, UBC, HDAC2, SUMO2
